PIGA (Homo sapiens): relations recorded in curated interaction databases

PIGA interacts with C3orf52 (BioGRID) [PMID 33961781]; CCDC107 (IntAct/BioGRID) [PMID 28514442, 33961781]; CD79B (IntAct/BioGRID) [PMID 28514442, 33961781]; CD83 (IntAct/BioGRID) [PMID 28514442, 33961781]; COX4I1 (BioGRID) [PMID 33961781]; COX4I2 (BioGRID) [PMID 33961781]; DGCR2 (BioGRID) [PMID 33961781]; DPEP1 (IntAct/BioGRID) [PMID 28514442, 33961781]; DPM2 (IntAct/HPRD) [PMID 10944123, 16162815]; ELAVL1 (BioGRID) [PMID 19322201]; ENTREP1 (IntAct/BioGRID) [PMID 26186194, 28514442]; ENTREP3 (IntAct/BioGRID) [PMID 28514442]; EVA1C (IntAct/BioGRID) [PMID 26186194, 28514442, 33961781]; GRIN2A (BioGRID) [PMID 33961781]; HAVCR2 (IntAct/BioGRID) [PMID 28514442]; HS3ST2 (IntAct/BioGRID) [PMID 28514442, 33961781]; IL17RA (BioGRID) [PMID 33961781]; IL18RAP (IntAct/BioGRID) [PMID 28514442, 33961781]; IL22RA1 (BioGRID) [PMID 33961781]; JTB (BioGRID) [PMID 33961781]; KCNMB3 (BioGRID) [PMID 33961781]; KCNS3 (IntAct/BioGRID) [PMID 28514442, 33961781]; KIR2DL4 (BioGRID) [PMID 33961781]; LRP3 (BioGRID) [PMID 33961781]; LRRTM1 (IntAct/BioGRID) [PMID 28514442, 33961781].
PIGA interacts with LTF (IntAct/BioGRID) [PMID 28514442]; LYPD3 (BioGRID) [PMID 26186194]; MARCHF4 (BioGRID) [PMID 33961781]; NAGK (IntAct/BioGRID) [PMID 28514442, 33961781]; OR10H1 (BioGRID) [PMID 33961781]; PCDHA3 (IntAct/BioGRID) [PMID 28514442]; PCDHB7 (IntAct/BioGRID) [PMID 28514442, 33961781]; PCDHGB4 (IntAct/BioGRID) [PMID 28514442, 33961781]; PI4K2A (BioGRID) [PMID 33961781]; PIGC (IntAct/HPRD) [PMID 9463366, 10944123, 16162815]; PIGH (IntAct/BioGRID/HPRD) [PMID 8900170, 9463366, 10944123, 16162815, 33961781]; PIGP (IntAct/BioGRID/HPRD) [PMID 10944123, 16162815, 28514442, 33961781]; PIGQ (IntAct/BioGRID/HPRD) [PMID 9463366, 10944123, 16162815]; PIGY (IntAct/HPRD) [PMID 16162815]; PYURF (HPRD) [PMID 16162815]; SCAP (BioGRID) [PMID 33961781]; SIDT2 (BioGRID) [PMID 33961781]; TACR3 (BioGRID) [PMID 33961781]; THBS2 (IntAct/BioGRID) [PMID 28514442, 33961781]; TMEM169 (BioGRID) [PMID 33961781]; TRAF1 (IntAct/BioGRID) [PMID 28514442, 33961781]; TTYH1 (BioGRID) [PMID 33961781]; VWCE (IntAct/BioGRID) [PMID 28514442, 33961781]; ZDHHC12 (BioGRID) [PMID 33961781]; ZNRF4 (IntAct/BioGRID) [PMID 28514442, 33961781].
PIGA is in a complex with DPM2 (IntAct) [PMID 10944123, 14681455, 16162815, 32156170]; PIGC (IntAct/CORUM) [PMID 9463366, 10944123, 14681455, 16162815, 32156170]; PIGH (IntAct/CORUM) [PMID 9463366, 10944123, 14681455, 16162815, 32156170]; PIGP (IntAct) [PMID 10944123, 14681455, 16162815, 32156170]; PIGQ (IntAct/CORUM) [PMID 9463366, 10944123, 14681455, 16162815, 32156170]; PIGY (IntAct) [PMID 10944123, 14681455, 16162815, 32156170].